Organism: Candida parapsilosis CDC317
Source: Gene Ontology annotations
Aspect: molecular function
Evidence codes: IEA electronic annotation

Genes annotated directly (1):
- CHC1: enables, IEA

GO term: clathrin light chain binding
Binding to a clathrin light chain.
Identifier: GO:0032051
Parent terms: is a clathrin binding
